GO term: intestinal epithelial cell migration
Species: Homo sapiens
Database: Gene Ontology annotations
Description: The orderly movement of an intestinal epithelial cell from one site to another, often during the development of a multicellular organism.
Identifier: GO:0061582
Parent terms: is a epithelial cell migration
Child terms with annotated genes: colon epithelial cell migration (1)
Aspect: biological process
Evidence codes: IDA direct assay

Genes annotated directly (1):
- TMIGD1 (transmembrane and immunoglobulin domain containing 1): acts upstream of or within, IDA PMID:33129760

Further genes annotated to more specific terms (1):
- ARSB (arylsulfatase B)
